mitochondrial RNA catabolic process
Mus musculus, Gene Ontology annotations

The chemical reactions and pathways resulting in the breakdown of RNA transcribed from the mitochondrial genome and occurring in the mitochondrion.

Identifier: GO:0000957
Parent terms: is a mitochondrial RNA metabolic process; is a RNA catabolic process
Child terms with annotated genes: mitochondrial mRNA catabolic process (3); mitochondrial RNA surveillance (2)
Aspect: biological process
Evidence codes: IBA biological aspect of ancestor; IEA electronic annotation; ISO sequence orthology; ISS sequence or structural similarity

Genes annotated directly (4):
- Supv3l1 (suppressor of var1, 3-like 1 (S. cerevisiae)): involved in, IEA; ISO
- Nsun4 (NOL1/NOP2/Sun domain family, member 4): acts upstream of or within, ISO | involved in, ISO; ISS
- C1qbp (complement component 1, q subcomponent binding protein): acts upstream of or within, ISO | involved in, IBA; ISO
- Pnpt1 (polyribonucleotide nucleotidyltransferase 1): involved in, ISS; IEA; ISO

Further genes annotated to more specific terms (2):
Pde12, Rexo2
